microRNA set: DYNC1I2
Species: Homo sapiens
Database: miEAA, NPInter precursor

microRNAs (1):
hsa-mir-1301
